Organism: Xenopus laevis
Source: Alliance of Genome Resources disease annotations
Evidence codes: IEA electronic annotation

Associated genes (1):
- tor1aip1.L (torsin A interacting protein 1 L homeolog): implicated via orthology, IEA based on TOR1AIP1 (Hsa)

Disease: autosomal recessive limb-girdle muscular dystrophy type 2Y
An autosomal recessive limb-girdle muscular dystrophy that has material basis in homozygous mutation in the TOR1AIP1 gene on chromosome 1q24.
Identifier: DOID:0110289
Synonyms: autosomal recessive muscular dystrophy due to LAP1B deficiency; autosomal recessive muscular dystrophy due to Torsin-1A-interacting protein 1 deficiency; autosomal recessive myopathy with rigid spine and distal joint contractures; LGMD2Y; limb-girdle muscular dystrophy type 2Y; MRRSDC
Parent terms: is a autosomal recessive limb-girdle muscular dystrophy
